GO term: mitochondrial respiratory chain complex I assembly
Species: Rattus norvegicus
Database: Gene Ontology annotations
Description: The aggregation, arrangement and bonding together of a set of components to form mitochondrial respiratory chain complex I.
Identifier: GO:0032981
Synonyms: mitochondrial complex I assembly; mitochondrial NADH dehydrogenase complex (ubiquinone) assembly
Parent terms: is a NADH dehydrogenase complex assembly; is a mitochondrial respiratory chain complex assembly
Aspect: biological process
Evidence codes: IBA biological aspect of ancestor; IEA electronic annotation; IMP mutant phenotype; ISO sequence orthology; ISS sequence or structural similarity

Genes annotated directly (19):
- Dmac1 (distal membrane arm assembly component 1): involved in, IBA; ISO
- Dmac2 (distal membrane arm assembly component 2): involved in, ISS; IBA; ISO
- Foxred1 (FAD-dependent oxidoreductase domain containing 1): involved in, IBA; IEA; ISO
- mt-Nd1 (NADH dehydrogenase 1, mitochondrial): involved in, ISS; ISO
- Ndufaf1 (NADH:ubiquinone oxidoreductase complex assembly factor 1): involved in, IBA; IEA; ISO
- Ndufaf2 (NADH:ubiquinone oxidoreductase complex assembly factor 2): acts upstream of or within, ISO | involved in, IBA; IEA; ISO
- Ndufaf3 (NADH:ubiquinone oxidoreductase complex assembly factor 3): involved in, IEA; IBA; ISO
- Ndufaf4 (NADH:ubiquinone oxidoreductase complex assembly factor 4): involved in, IEA; IBA; ISO
- Ndufaf5 (NADH:ubiquinone oxidoreductase complex assembly factor 5): involved in, ISS; IBA; IEA; ISO
- Ndufaf6 (NADH:ubiquinone oxidoreductase complex assembly factor 6): involved in, ISS; IBA; ISO
- Ndufaf7 (NADH:ubiquinone oxidoreductase complex assembly factor 7): involved in, ISS; IBA; IEA; ISO
- Ndufc2 (NADH:ubiquinone oxidoreductase subunit C2): involved in, IMP PMID:26888427; ISO
- Ndufs4 (NADH:ubiquinone oxidoreductase subunit S4): acts upstream of or within, ISO | involved in, IBA; ISO
- Ndufs5 (NADH:ubiquinone oxidoreductase subunit S5): involved in, IBA; ISO
- Ndufs6 (NADH:ubiquinone oxidoreductase subunit S6): acts upstream of or within, ISO
- Timmdc1 (translocase of inner mitochondrial membrane domain containing 1): involved in, IEA
- Tmem126a (transmembrane protein 126A): involved in, ISS; IBA; IEA; ISO
- Tmem126b (transmembrane protein 126B): involved in, IBA; IEA; ISO
- Tmem186 (transmembrane protein 186): involved in, ISS; ISO

Genes annotated directly: involved in, ISS; IEA; ISO (9):
Ecsit, Lyrm2, mt-Nd2, mt-Nd4, mt-Nd5, mt-Nd6, Ndufs1, Ndufs2, Timm21

Genes annotated directly: involved in, IEA; ISO (5):
Ndufaf8, Nubpl, Ndufs7, Oxa1l, Ndufa6

Genes annotated directly: involved in, ISO (7):
Acad9, Bcs1l, Mief1, Ndufa13, Ndufs3, Ndufs8, Tmem70
